# berylliosis

Organism: Rattus norvegicus
Source: Alliance of Genome Resources disease annotations
Evidence codes: IEA electronic annotation

A pneumoconiosis that involves allergic response located in lungs caused by inhalation of beryllium compounds.

Associated genes (4):
- Btnl2 (butyrophilin-like 2): implicated via orthology, IEA based on BTNL2 (Hsa)
- Ccr5 (C-C motif chemokine receptor 5): implicated via orthology, IEA based on CCR5 (Hsa)
- Hmox1 (heme oxygenase 1): marker via orthology, IEA based on HMOX1 (Hsa)
- Tgfb1 (transforming growth factor, beta 1): implicated via orthology, IEA based on TGFB1 (Hsa)

Identifier: DOID:10322
Synonyms: beryllioses; beryllium disease; beryllium poisoning
Parent terms: is a respiratory allergy; is a pneumoconiosis
